Organism: Homo sapiens
Source: DSigDB
Evidence: PubChem bioassay activity

Targets (1):
- GAPDH (glyceraldehyde-3-phosphate dehydrogenase)

Compound: pd 158780
